Organism: Xenopus tropicalis
Source: Alliance of Genome Resources disease annotations
Further genes annotated only to more specific terms: 655
Evidence codes: IEA electronic annotation

Associated genes (58):
- runx3 (RUNX family transcription factor 3): implicated via orthology, IEA based on RUNX3 (Hsa)
- ccne1 (cyclin E1): marker via orthology, IEA based on Ccne1 (Rno)
- gstm1 (glutathione S-transferase mu 1): implicated via orthology, IEA based on GSTM1 (Hsa)
- pdcd1 (programmed cell death 1): marker via orthology, IEA based on Pdcd1 (Rno)
- pik3r3 (phosphoinositide-3-kinase regulatory subunit 3): marker via orthology, IEA based on PIK3R3 (Hsa)
- il6 (interleukin 6): marker via orthology, IEA based on Il6 (Rno)
- ca12 (carbonic anhydrase XII): marker via orthology, IEA based on CA12 (Hsa)
- pole (polymerase (DNA directed), epsilon, catalytic subunit): implicated via orthology, IEA based on POLE (Hsa)
- jak3 (Janus kinase 3 (a protein tyrosine kinase, leukocyte)): marker via orthology, IEA based on Jak3 (Rno)
- mmp2 (matrix metallopeptidase 2): marker via orthology, IEA based on Mmp2 (Rno)
- men1 (menin 1): implicated via orthology, IEA based on Men1 (Rno)
- mapk8 (mitogen-activated protein kinase 8): marker via orthology, IEA based on MAPK8 (Hsa)
- spint1 (serine peptidase inhibitor, Kunitz type 1): marker via orthology, IEA based on SPINT1 (Hsa)
- snrpf (small nuclear ribonucleoprotein polypeptide F): marker via orthology, IEA based on SNRPF (Hsa)
- mbd4 (methyl-CpG binding domain 4, DNA glycosylase): marker via orthology, IEA based on MBD4 (Hsa) | implicated via orthology, IEA based on MBD4 (Hsa)
- apc (adenomatous polyposis coli): implicated via orthology, IEA based on Apc (Rno)
- fas (Fas cell surface death receptor): marker via orthology, IEA based on Fas (Rno)
- dnmt1 (DNA methyltransferase 1): implicated via orthology, IEA based on Dnmt1 (Rno)
- gsk3b (glycogen synthase kinase 3 beta): implicated via orthology, IEA based on GSK3B (Hsa) | marker via orthology, IEA based on GSK3B (Hsa)
- mmp9.2 (matrix metallopeptidase 9 gene 2): implicated via orthology, IEA based on Mmp9 (Rno) | marker via orthology, IEA based on Mmp9 (Rno)
- ercc1 (excision repair cross-complementation group 1): implicated via orthology, IEA based on ERCC1 (Hsa)
- pold1 (polymerase (DNA directed), delta 1, catalytic subunit): implicated via orthology, IEA based on POLD1 (Hsa)
- ptgs2 (prostaglandin-endoperoxide synthase 2): implicated via orthology, IEA based on Ptgs2 (Rno)
- f5 (coagulation factor V (proaccelerin, labile factor)): marker via orthology, IEA based on F5 (Rno)
- tyms (thymidylate synthetase): marker via orthology, IEA based on Tyms (Rno)
- LOC100489735 (matrix metalloproteinase-18): implicated via orthology, IEA based on MMP3 (Hsa)
- kdm4b (lysine (K)-specific demethylase 4B): marker via orthology, IEA based on KDM4B (Hsa)
- hdac2 (histone deacetylase 2): implicated via orthology, IEA based on HDAC2 (Hsa)
- kdm5b (lysine demethylase 5B): implicated via orthology, IEA based on KDM5B (Hsa)
- bcl2 (B-cell CLL/lymphoma 2): marker via orthology, IEA based on Bcl2 (Rno)
- tgfb2 (transforming growth factor beta 2): implicated via orthology, IEA based on TGFB2 (Hsa)
- sod2 (superoxide dismutase 2): implicated via orthology, IEA based on SOD2 (Hsa)
- fos (FBJ murine osteosarcoma viral oncogene homolog): implicated via orthology, IEA based on FOS (Hsa)
- ghr (growth hormone receptor): implicated via orthology, IEA based on GHR (Hsa)
- sult1a1 (sulfotransferase family 1A member 1): implicated via orthology, IEA based on SULT1A1 (Hsa)
- LOC100491214 (matrix metalloproteinase-18): implicated via orthology, IEA based on MMP3 (Hsa)
- abce1 (ATP binding cassette subfamily E member 1): marker via orthology, IEA based on ABCE1 (Hsa)
- sav1 (salvador family WW domain containing protein 1): implicated via orthology, IEA based on Sav1 (Mmu)
- ppp1r9b (protein phosphatase 1 regulatory subunit 9B): marker via orthology, IEA based on PPP1R9B (Hsa)
- col18a1 (collagen type XVIII alpha 1): implicated via orthology, IEA based on Col18a1 (Rno)
- mre11 (MRE11 homolog, double strand break repair nuclease): implicated via orthology, IEA based on MRE11 (Hsa)
- cad (carbamoyl-phosphate synthetase 2, aspartate transcarbamylase, and dihydroorotase): marker via orthology, IEA based on Cad (Rno)
- mmp1 (matrix metallopeptidase 1): implicated via orthology, IEA based on MMP1 (Hsa)
- met (MET proto-oncogene, receptor tyrosine kinase): marker via orthology, IEA based on MET (Hsa)
- hnrnph1 (heterogeneous nuclear ribonucleoprotein H1): marker via orthology, IEA based on HNRNPH1 (Hsa)
- myc (MYC proto-oncogene, bHLH transcription factor): implicated via orthology, IEA based on Myc (Rno)
- xdh (xanthine dehydrogenase): marker via orthology, IEA based on Xdh (Rno)
- kras (KRAS proto-oncogene, GTPase): implicated via orthology, IEA based on KRAS (Hsa)
- nap1l1 (nucleosome assembly protein 1 like 1): marker via orthology, IEA based on NAP1L1 (Hsa)
- pms2 (PMS1 homolog 2, mismatch repair system component): implicated via orthology, IEA based on PMS2 (Hsa)
- hif1a (hypoxia inducible factor 1 subunit alpha): implicated via orthology, IEA based on HIF1A (Hsa)
- f7 (coagulation factor 7 (serum prothrombin conversion accelerator)): marker via orthology, IEA based on F7 (Hsa)
- alb (albumin): marker via orthology, IEA based on ALB (Hsa)
- itih4 (inter-alpha-trypsin inhibitor heavy chain family member 4): marker via orthology, IEA based on Itih4 (Rno)
- hnrnpa1 (heterogeneous nuclear ribonucleoprotein A1): marker via orthology, IEA based on HNRNPA1 (Hsa)
- ehmt2 (euchromatic histone-lysine N-methyltransferase 2): implicated via orthology, IEA based on EHMT2 (Hsa)
- braf (B-Raf proto-oncogene, serine/threonine kinase): implicated via orthology, IEA based on BRAF (Hsa)
- mapk1 (mitogen-activated protein kinase 1): marker via orthology, IEA based on MAPK1 (Hsa)

Disease: colonic disease
A intestinal disease located in the colon.
Identifier: DOID:5353
Synonyms: colon disorder; colonic diseases
Parent terms: is a intestinal disease
Child terms with annotated genes: colitis (181); intestinal pseudo-obstruction (14); functional diarrhea (1); megacolon (27); diverticulitis of colon (2); functional colonic disease (14); Colonic Diverticulosis (2); Colorectal Neoplasms (515)
